# NADP metabolic process (GO:0006739)

Organism: Saccharomyces cerevisiae
Source: YeastEnrichr library GO Biological Process 2018
Set type: genes annotated to a Gene Ontology biological process

Genes (16):
GND1, GND2, NPY1, POS5, RKI1, RPE1, SOL1, SOL2, SOL3, SOL4, TAL1, TKL1, TKL2, UTR1, YEF1, ZWF1
